Gene list: hypertension; stroke
Species: Homo sapiens
Database: Harmonizome dataset GAD Gene-Disease Associations
Description: disease cluster belonging to disease group cardiovascular (Genetic Association Database)
Set type: disease
Association: gene-disease associations curated from genetic association studies
Measurement: genetic association by data aggregation from genome-wide association and other genetic association studies

Genes (9):
AGTR1 ITGB3 APOE LDLR MTHFR F2 REN SERPINE1 F5
